acetyl-coa:l-lysine n6-acetyltransferase
Homo sapiens, Harmonizome dataset GO Molecular Function Annotations 2015

Catalysis of the reaction: L-lysine + acetyl-CoA = N6-acetyl-L-lysine + CoA + H(+). (Gene Ontology, GO_0090595)

Link: http://amigo.geneontology.org/amigo/term/GO:0090595
Set type: molecular function

Genes (53):
NCOA2 ELP4 NCOA3 OGA ARRB1 KAT2A CDYL BAZ1A HAT1 ING3 PHF20 BRCA2 KANSL1 NCOA1 TAF9 GTF3C4 KAT2B ATF2 TADA3 KAT6A TAF1L HCFC1 KAT5 EPC1 TADA1
CLOCK SUPT7L SUPT3H NAA60 MCRS1 CREBBP TAF5L ELP3 SRCAP EDF1 NAA50 KAT8 SAP130 KANSL2 KAT7 WDR5 TAF1 TAF6L EP300 KAT14 TAF5 KAT6B TAF10 MED24 KANSL3
OGT USP22 TADA2A
